ZNF511 (zinc finger protein 511)
Homo sapiens, ChEA3 tissue library, retina

Content: genes co-expressed with the factor in samples of this tissue

Co-expressed genes (300):
PPP1R14B, MRPL51, MRPL14, FADD, PRELID1, SELENOH, CHCHD1, DYNC2I2, YARS2, DDX54, DTYMK, MAIP1, SAC3D1, AC004967.7, HPS6, ZNRD2, DNLZ, MRPS16, RP11-321N4.5, NHP2, AKIP1, RPP40, NPM3, POLR2L, TSFM,
MRPL17, FCRLB, NOP16, ARPC1A, C1orf53, MRPL9, TARBP2, BRMS1, MRPL11, PRR7, SPINDOC, KTI12, PYCR3, GSTO1, RP3-461F17.3, PSMC3, TXN, ARL6IP4, NTMT1, PPP1R35, UFSP1, MRPL52, COA4, NOC4L, NELFB,
RAB35, LRFN4, FPGS, RCC1L, METTL13, ARPC4, CENPW, TMEM250, RRS1, HMBS, IFRD2, BLOC1S4, USP5, POLD2, CENPS, DRAP1, RP11-29H23.5, METAP2, OR7E38P, SNRPC, COQ2, AIMP2, SIVA1, CDKN3, MRPS24,
METTL1, CDKN2A, RPL26L1, RPL22L1, PUSL1, SAPCD2, TALDO1, RP11-424C20.2, WDR46, B4GALT2, AP2S1, MTG1, ALYREF, TFB2M, ADK, TMEM223, NAIF1, GLRX2, S100A16, ATF1, AVEN, RUVBL1, DCUN1D5, GLRX3, ZNRF2P1,
MRPL23, CCM2, ECHS1, TOMM34, WBP1LP2, MBLAC1, SLC25A3, ELMO3, ALDH18A1, CFL1, PFDN1, FBXL6, CHAC2, TNIP2, HARS1, PFDN2, ZBTB45P1, GTF3C5, DBNL, CTU1, OGFOD2, ISY1, GRK6, COMMD5, NUDT1,
RAN, DNAAF5, RNF25, RARS1, SLC22A4, RITA1, RIN1, NTHL1, HGH1, TAF9, RPS6KA4, RP11-80H5.5, ADISSP, POP1, DECR2, CALHM2, EFHD2, C1orf74, IFNWP19, TFDP1, HYI, ZNF668, PBK, HINT1, HRAS,
IER5, MXD3, TK1, NMU, CD151, NDUFAF8, SNAPC4, FOXD1, TSPAN4, CCDC85B, FOSL1, NAA50, FASTKD4, REXO2, TEDC1, MRPS34, POC1A, MT1E, CAMK1, BZW1, MRTO4, MRM1, ZNF622, C11orf68, TRIP13,
TIGD5, PPP1CA, TRIAP1, EIF6, COA6, CENPS-CORT, RRP36, MRPL18, THOC6, SLBP, HMGA1, VAMP5, GALE, PSMA5, PSMA1, AP1S1, PTS, CARS2, TXNDC9, ZDHHC16, MRPL12, NPM1, EIF4EBP1, STK17A, DUT,
STEAP1, TWIST1, RRP12, MRPL21, NIBAN2, FAM86C1P, SNRPF, LZTS2, RPUSD1, ARPC1B, MPG, RNASEH2C, PDF, FLOT1, H2AX, S100A3, CFAP119, KIF20A, ZNHIT2, CUEDC2, OIP5, SIPA1, ARPC5L, PELO, NKX2-5,
RPSAP9, TUBGCP2, ANXA2, STOML2, IKBKE, FAM89B, CDK4, HES7, GNG10, RASSF1, TOR4A, PSMD13, RNASEH1, CENPN, RGS3, SLC35B2, PSMD14, SDHD, CDK7, TSSC4, RP11-977G19.10, AC007969.5, RABL6, CDCA4, SNRPB,
PPP4C, CDKN2C, IFNE, RECQL, RPL7AP31, YDJC, PLEKHF1, STBD1, METTL5, FAH, ABT1, ATRIP, KRT8P12, FSCN1, RPUSD2, PSMA2, DPY30, PDAP1, RIC8A, NDOR1, PHB2, RP11-756P10.3, TOE1, THG1L, MRPS35,
MGAT2, CENPH, UAP1, RPS2P5, UQCC4, TWF2, PWP1, ACAD9, GTPBP6, CTD-2616J11.11, DKK1, MED22, PPIA, THAP3, CARD19, LRR1, PSMB10, MDH2, STX10, LMNA, GADD45GIP1, CCDC71L, MUS81, PUM3, NHERF2
